Gene list: Sebocystomatosis
Species: Homo sapiens
Database: Enrichr library Rare Diseases AutoRIF Gene Lists
Set type: genes associated with a disease
Resource: https://amp.pharm.mssm.edu/geneshot/

Genes (15):
- FAP (fibroblast activation protein alpha)
- PKD2 (polycystin 2, transient receptor potential cation channel)
- CFP (complement factor properdin)
- GLI1 (GLI family zinc finger 1)
- LAT (linker for activation of T cells)
- CALB2 (calbindin 2)
- SACS (sacsin molecular chaperone)
- KRT10 (keratin 10)
- SRI (sorcin)
- ITCH (itchy E3 ubiquitin protein ligase)
- APC (APC regulator of Wnt signaling pathway)
- BIK (BCL2 interacting killer)
- KRT17 (keratin 17)
- EGFR (epidermal growth factor receptor)
- LEPR (leptin receptor)
